Organism: Homo sapiens
Source: miEAA, NPInter mature

microRNAs (2):
- hsa-miR-516b-3p
- hsa-miR-218-1-3p

microRNA set: MRPS14
